Factor: CEBPA (CCAAT enhancer binding protein alpha)
Organism: Homo sapiens
Source: GTRD 20.06 (part 9 of 9)
Method: at least one ChIP-seq meta-cluster of the factor in the promoter, -1000 to +100 bp from the transcription start site

Bound genes, continued:
ENSG00000205464, SNORD17, TMEM164, ISOC1, LINC01307, MIR4637, AC013762.1, ENSG00000261611, CD58, KCNG3, AC009097.4, HOPX, MDH1, RPL10P15, ENSG00000182722, CHKB, TGFB1, CALCB, ENSG00000250923, SELENOM, AL133520.1, SCAT1, ENSG00000271938, NREP, ENSG00000256237,
ZNF564, FKBP11, GABPA, RNA5SP146, TTLL11-IT1, SMC6, SCRT2, SLC29A1, RPL27A, RN7SL530P, SHCBP1, AL513320.1, AC027307.1, PGAP6, OAS3, ENSG00000270673, H4C8, CFB, ENSG00000254185, CDCA3, FASTKD1, TRIP10, SAA1, FBXO25, MARCHF3,
PTGS1, MIR7160, PFDN6, ENSG00000255518, ANKRD11-DT, AL162394.1, BCO2, ZNF688, TXNDC11, CISD1, DOK3, METTL16, ZNF829, AL139424.1, SYS1-DBNDD2, LOC124901990, RRAGC, LINC02265, ENSG00000232065, AIF1L, ENSG00000261439, ZNF772, NENF, OR4K8P, AC023946.1,
MMS19, ENSG00000233541, IFRD1, ENSG00000280893, CSTF1, VAV2, FGF21, MLH1, AC005332.4, SYT1, MIR4684, SLC25A5, DBR1, HLCS, AL138478.1, EVA1B, RNU6-99P, AC097358.2, LCOR, PRPF4, CCNL1, INTS2, USP2-AS1, LHPP, PRODH2,
ENSG00000279663, ENSG00000255145, KCNT2, ENSG00000236442, ENSG00000235021, ENSG00000277511, UTP20, AC009086.2, OR4K2, AC012181.2, AL078581.2, RAB33B, PRPH, ZNF252P, POU6F2-AS1, ZNF280B, ARF3, CAPN10-DT, DCDC1, DMXL2, GPALPP1, PRND, ARLNC1, ARL3, HNRNPUL2,
NCAPG, TRMT10BP1, RAB12, RNU6-907P, PIP4P2, AC027644.3, DMGDH, LOC105371083, CDK11B, STAT2, ENSG00000228238, AC133634.1, MAEA, PDE3B, ENSG00000230155, LARP4B, YBX3, TBC1D23, AC106028.4, DOC2B, MIR4519, XRN2, CLPTM1L, SEPTIN8, RCBTB2,
RNU6-975P, ENSG00000261084, TNFAIP1, MIR4466, P3H1, EXT2, AC023442.2, ATP6V0E1, ENSG00000230068, DMTF1-AS1, CIAO2B, ZNF518A, TENT2, ENSG00000197943, VPS35L, HMGB2, ENSG00000213060, RPL21P27, CDC42EP4, MIR6766, C19orf33, CRIPTO, ABHD16A, ANKS6, ZNF367,
ENSG00000223559, RPP38, AL591504.1, AC064807.3, SF3A2, CNN2, RPS6, KRT18P4, RWDD2B, RFC4, AL133299.1, PPP2R2C, NSDHL, ARNT2-AS3, ABCB10, TMEM79, CNTN2, BPNT1, LINC01305, KCNJ16, CCDC121, TXN, RNA5SP303, STARD10, AC009852.1,
SNORD46, RIBC1, ENSG00000261522, POMT1, MYO15A, CUL4A, ENSG00000229585, ARHGAP19, GON4L, ANKRD24, RNU6-230P, CKAP2L, TRGV3, TMEM33, AC008667.3, UQCRC2, CERS4, CENPQ, RBBP5, ENSG00000256378, PIR, CYP2T1P, SMCO4, ACTR3B, VPS54,
ENSG00000255672, COX8A, LOC107984643, MDP1, NSUN7, ZSCAN22, TINAG, MDH2, LILRB4, LINC02561, ENSG00000260479, MYH16, NUP50-DT, AC020658.5, GLIPR2, PIGG, PPP2CA, EFR3A, ZNF234, ENSG00000278498, ACBD5, RNU6-220P, TSLIG3B, SPAST, ENSG00000265545,
KLF11, FBXL3, ENSG00000268455, ENSG00000273623, PARP12, TIPIN, AC069209.1, MFSD12, ENSG00000279811, RNA5SP340, CHIC1, AL138963.1, ELAC2, SLC16A14, RN7SL187P, CYSLTR2, SEMA3A, FLJ16779, PTPRQ, TAOK2, ZNF426, FBXO32, NIFKP4, ENSG00000260420, ENSG00000260914,
GNL3L, ENSG00000244879, GGCTP1, BMP2K, MSRA, AL135999.3, AC092634.4, METTL14-DT, DNHD1, RN7SL546P, CCZ1B, EPHB1, TRIM52, SH2D5, ZNF280D, AC010997.3, LIMK2, RIMS3, FYB1, BDNF-AS, TMEM266, AC079793.1, AC254633.1, S100A12, FAM117A,
IRAK1, AF107885.2, INO80E, RALBP1, DENND2D, HCG18, ENSG00000235763, ENSG00000253320, RN7SL387P, BABAM2, SH3TC2-DT, ENSG00000255947, PYCARD, ENSG00000225551, STAMBP, SPECC1, LINC02901, RNU6-218P, CD300E, MINK1, AC026688.2, ABCA7, AC010463.3, AC123912.2, SPOCK2,
VCF2, ENSG00000260905, LAD1, CSTF3-DT, SMIM29, MIR5706, INVS, XPOTP1, AL591167.1, EMP2, MIR5191, RNF6, AC243960.3, ENSG00000256292, LOC105370777, COX7B, PIK3IP1, CEACAM7, CORO1C, MIR766, ALG1, PARP1, GLRX3, RNLS, PTPRK,
CRB2, ENSG00000283635, LINC02324, ZFP91, ENSG00000228700, KCNQ1, OSR2, HINT2, SCHIP1, AL132857.1, BIVM, ZNF410, TIPE1, MBOAT1, ENSG00000279692, KATNA1, LRRC57, MIR320C1, KIF3A, RUSC1, DPY19L3-DT, RN7SL644P, AC104662.2, ZNF746, TEX19,
KPNA7, MYO1G, AL392172.1, GKAP1, ZSWIM8, GFER, PDCD6IPP1, MRPL35, LINC02104, CD74, PTPN13, ENSG00000281010, LOC441239, SAMD13, GLUD1P2, AC084781.2, PPP1R35, DARS1-AS1, RN7SKP204, LGI4, PPME1, CNOT11, CD80, RUSC2, UTP15,
SNHG21, ENSG00000260186, TMEM161A, COMMD3, RN7SL795P, ENSG00000268088, LINC02800, SAR1A, ENSG00000280530, USP31, ATP6V1G2, ABCC5, FFAR3, LINC03224, ECHDC2, AS3MT, RPS28, AC099687.1, TMEM44, EP400P1, PRR5, ANXA6, TYMS, LINGO3, COIL,
PLAAT1, THBD, AL133163.3, C16orf95, ENSG00000259424, DEPTOR, AC138028.6, NISCH, AC009509.2, LLPH-DT, ENSG00000259635, CCDC182, AC079305.3, LOC101927608, ELOC, ENSG00000227842, PORCN, MIR6509, MARCKSL1, SNORD19, TRIM8, AC016229.1, LOC124900356, PITX2, ENSG00000275646,
AC010761.6, STX16-NPEPL1, ENSG00000279620, TMEM72-AS1, ENSG00000280890, ZNF416, VPS13D, METTL17, ENSG00000279140, TMEM52, TRGV5, DNAAF9, ENSG00000271625, JAZF1, MACROH2A2, SLC25A29, ENSG00000251038, ENSG00000265818, E2F2, FGD4, ZNF45, R3HCC1, DENND5B-AS1, GLMP, ARVCF,
AL049555.1, RNF185, FAM3C, ISG20L2, ENSG00000227014, AC011472.4, AC002480.2, ACSL6, LINC02658, IL34, DNPEP-AS1, MIR3611, PAPLN, GPS2, ZNF235, RNU2-34P, ENSG00000145391, WWP2, LYZL1, PLEC, MEF2A, ENSG00000270604, SMAD1, ENSG00000226641, AC069120.1,
ENSG00000279641, AC079915.1, TMEM39A, ENSG00000251735, PRDX3, AC068675.1, ENSG00000238837, TIPARP, ENSG00000277755, ENSG00000235408, UBE2M, RBP4, ANKRD63, ACHE, CCK, SMARCC2, MIS12, LOC124900380, PER1, ZDHHC3, NCBP1, ASB8, ANAPC16, PCOLCE, ENSG00000271959,
ENSG00000230634, AP2A1, ENSG00000263884, LINC02560, PTTG1IP, ENSG00000224043, SLCO4C1, PSMB6, ENSG00000199523, ENSG00000270555, ENSG00000279164, ENSG00000279768, LOC100128059, ENSG00000248693, RN7SL678P, CSH1, CLEC4OP, AUNIP, ARL5A, CROCC2, ST6GALNAC4, RIOK2, TMEM123-DT, IGLV3-9, DKFZP434A062,
RPS12P17, MRM2, INPP5D, ZMYM3, OVOS2P, TMC6, ST3GAL4, GABPB2, COLCA1, ZNF652-AS1, FRG1CP, SMIM19, THOC5, SHISA7, LOC124904039, ENSG00000225407, TRGC1, TSNAX-DT, ZSCAN4, AL109945.1, Z99572.1, ENSG00000205266, SLC25A3, AK3, CCDC61,
E2F6, ATP5MGP3, LOC100130331, FDPSP4, ENSG00000234688, ENSG00000236152, RNU1-19P, ENSG00000283528, CACTIN, ZNF195, CCL3L3, CNOT8, RN7SL832P, NR6A1, SREK1, ARFGEF1-DT, KRTAP19-7, AC073987.1, LOC124900217, GSTO3P, RPL21P42, ABHD6, LOC100420066, TRMT44, ATF6,
TMEM63A, AC139530.1, SNORA78, ATP2C1, FDPS, NPM1, ABHD15, RNF34, ENSG00000233918, NFAM1, ENSG00000270202, MIR5009, TMEM259, RPL31P43, AC103843.1, TNFSF4, ENSG00000246263, SLC6A1-AS1, AL139350.1, RECQL4, TTC36-AS1, KBTBD11, TRAFD1, NOA1, POLDIP3,
C1orf56, ATXN1, PTPA, RNA5SP477, LINC02957, TADA2A, CYP3A43, LOC124901582, ENSG00000228404, MIR7-2, SLC10A5P1, FJX1, ENSG00000213453, AC073342.2, IDH3G, ENSG00000233025, SNORA40C, ENSG00000258591, ABCB9, ENSG00000231417, AC106028.2, ENSG00000200895, NETO2, VDAC1P13, PLEKHM3,
RPL8P5, CFAP46, ENSG00000257718, AQP11, TAF1C, LSMEM1, RPL12P5, PITPNM2, KANK3, SLC39A14, TMPRSS9, A2M-AS1, CHMP1A, TRIM25, H2BC20P, B3GALT6, EVI2A, SEH1L, SLIRP, DHFR, AHRR, OLA1P2, LINC02201, CRNKL1, MTND5P10,
ENSG00000259522, TAF8, RPL21P126, PRCP, KPNA2, MBNL3, ABCG2, LRRC63, ENSG00000230671, MAPT, UPF3B, C9orf40, AC084018.1, FBXO9, SEPTIN1, ZSWIM4, ZNF321P, AC036101.1, CAMK2D, DLG2, SDCBP, RN7SKP34, AP005432.2, SLC25A51, ALG14,
KRT18P59, LOC791091, MTMR11, NUP153, RNU6-340P, RNVU1-3, ZNF423, BTNL9, DLEU2, ITIH5, POLR2J4, KIAA0753, AC012409.1, ENSG00000279201, AL158847.1, ENSG00000277447, ALG10B, INO80B-WBP1, OAF, DNMT1, BUD23, SMAD7, TSPAN33, CBR3-AS1, ENSG00000237758,
CAPS, PODNL1, GALNS, STIM1-AS1, ADH4, AP5B1, ENSG00000225478, ENSG00000268364, MIR4804, MIR5583-1, ENSG00000205215, RPL19P18, ENSG00000237580, AC090286.1, ANGPTL1, AL353770.4, ENSG00000250162, CENPL, TCTN1, LOC124904114, NUDCD3, TRAIP, EPRS1, PCYOX1L, AC068389.3,
RARRES1, AC233992.3, LOC124900430, MPND, DBT, RNA5SP242, ABCF3, EED, RNU6-937P, AF129408.1, MORC2-AS1, RWDD1, ENSG00000228624, KLHDC1, CHSY3, PDIA4, SYCE3, TRIM33, TMCC3, ENSG00000167807, RSRC2, MARCHF6, HLX, LRRC52, CENATAC,
MASTL, AL663074.1, MRPS16, PALM, ENSG00000252409, RNU6-1110P, AC068418.1, IQCB1, ENSG00000258071, AC103739.2, EXOSC5, ENSG00000196085, MORC4, ZNF699, MCEE, GHR, SRPRB, WDR86-AS1, FLVCR1, LINC01192, ENSG00000256073, LOC124901449, AC006946.3, STK40, TMEM229B,
TBPL1, CCT5, STAM-DT, UBQLN1, ENSG00000273497, HOTAIRM1, FCGR1A, ENSG00000233487, ENSG00000279430, PTGER4, LBP, LMX1B-DT, RN7SKP223, IZUMO4, ENDOV, AQP4-AS1, ZBTB35, APOO, AP000781.1, TSKU, SNORD14E, EIF3I, P4HTM, DLL3, CLK3,
LINC01956, ENSG00000228350, MYO1C, LINC03146, WDR76, BCYRN1, MSL2, PON2, AC004702.1, POLG, PTGS2, ENSG00000216621, LINC01519, KRTAP20-4, TOMM7, ENSG00000248924, SH3D19, SYK, RALGAPA2, CCDC97, Z83851.2, TSNARE1, KCNIP2-AS1, GAST, AC245060.5,
RNU6-406P, SLAMF6, MIR182, RN7SL645P, FAM110C, ENPP6, ENSG00000221031, COL6A2, GPM6A-AS1, AL109837.2, ARHGEF3, ZNF706, ZNF175, PADI2, UBE2E2, PYGO2, ENSG00000227682, CCDC181, AGTR1, ENSG00000272894, COPG2, LINC03011, PTPN9, SLC35H1, AIMP2,
ENSG00000271536, AP000873.3, FRS3, FTH1, RNA5SP344, ENSG00000228687, SH3GL1P1, SPATA22, AC073050.1, CEP68, CHMP3, LOC105374171, MTOR, SLC25A43, AP003119.3, BRD3, ZMAT3, AC097641.2, PHLDA3, CASC9, H2BC2P, REG4, LSM14A, CCL24, FAAH,
ACAP2, MIR17HG, EIF2D, ATF2, EAF1, CSPP1, ZNF804B, ENSG00000219926, ADGRG6, PIGB, ENSG00000250678, PDZD2, FUBP1, FBXO48, ERVK3-1, KCNK2, ENSG00000244286, ENSG00000273155, ARFRP1, KCNAB2, AC073359.2, AP001180.2, F2R, MIR550B1, KIF9,
TNRC6C-AS1, SNORA11G, ENSG00000213133, PGA3, LINC02303, VTRNA2-2P, HLA-DOB, RN7SL446P, SLC15A2, ZNF444, GGTA1, AC135782.3, CCDC33, CRYBG2, ABLIM1, SARNP, DYNLL1, ENSG00000259273, AP001046.1, ARL1, BNIP1, AC009464.1, P3H2-AS1, NCAPH, TAGAP-AS1,
COTL1, ENSG00000269153, C10orf95-AS1, ENSG00000247570, PLA2G12A, ENSG00000213016, GPM6A, ANP32E, GTF2IRD1, KIF1B, TMEM147-AS1, LOC101929269, AP000892.1, ENSG00000250705, NPDC1, AC005786.2, ENSG00000249650, MIER1, RNF135, SDHAP3, RNF130, FGGY, GTPBP8, VN1R106P, ARMC2,
ENSG00000258892, URAHP, MTMR3, STAG3, ENSG00000251461, ZIK1, ATP8A1, CYP1A1, DNAJB5-DT, IP6K2, ENSG00000233730, AC139887.1, RNU6-715P, ST13, ADARB2-AS1, MIR221, CASD1, ENSG00000196826, C5orf52, RNA5SP212, EMC2, KIAA1958, AP002761.4, ENSG00000248926, AL137026.1,
THUMPD2, GATA2, FPR3, ENSG00000232320, AC106874.1, CFH, ENSG00000255200, QSOX2, LPGAT1-AS1, ZSWIM2, MROH6, TIMM23B, CARD8, ENSG00000238344, MIR5087, C11orf42, MRM1, BET1, ENSG00000249378, LINC00114, RALGAPB, TRBJ1-4, IFITM2, CISD3, TXNL4A,
DHODH, AC068790.3, ENSG00000264775, FCRLA, AL583859.1, TANGO2, DGCR5, TAFA5, PEX13, DPH5, TRGVB, SLC30A3, NME5, ETV1, IGHV1-3, PORCN-DT, PPP1R13B-DT, RAB3C, CNTNAP5-DT, WDR70, WNK2, ENSG00000230530, BX322234.2, MIR4799, RNVU1-17,
CCL28, RPL34P5, ACAN, LHFPL5, JDP2, ENSG00000234521, FSCN3, LRRC53, UNC93B1, CD300LB, PTPN2, IL18BP, GIMAP5, PMVK, RPL18AP10, AC147651.3, RPGRIP1L, ENSG00000266955, ZNF527, CD200R1L, GSG1L, HSPA8P3, PSMD11, RDM1, LYVE1,
FICD, AP006287.2, RABGAP1L-DT, SLC22A10, RPS6KA4, LOC100422399, RAMACL, ENSG00000275609, SERTAD2, MIR30A, LRP4-AS1, ANKS1A, AMANZI, TXLNGY, SRP72P2, ENSG00000233780, LRRC17, LOC100421116, SPPL3, AC007663.4, AL603962.1, TAB3, SFTPD, ENSG00000274020, ZNF76,
OSBPL6, ENSG00000275386, CNOT9, HEPN1, MIR8059, RIN3, ENSG00000226200, KPNA1, PRMT9, AC104461.1, SSTR5-AS1, TATDN1, NDUFA7, RNF25, BIRC3, SIRPB2, ENSG00000261691, DNMT3B, ENSG00000280046, SLC27A2, LOC101929536, OSMR, KCNK6, LOX, ZNF431,
LOC101927375, AC138466.1, TACR1-AS1, LINC02210-CRHR1, DXO, ABCE1, ZFTRAF1, CSE1L, MT-TM, TMEM9B, AC095057.2, H3C10, ENSG00000251164, CZIB-DT, FYTTD1, RCN1, AL807757.2, UVSSA, SLC30A6, CARD8-AS1, UBA52, AGPS-DT, UBR7, ENSG00000232917, ACTR8,
TAL1, PICART1, FN3K, ATF1, LRATD2, AP001781.1, RN7SKP11, TMEM209, TGM2, PDCD2L, RPS15AP24, VSTM5, APOBEC3C, PTH2R, MAT1A, ENSG00000236850, ANAPC5, LOC124902769, ENSG00000267168, SORCS1, LOC124904542, AL138995.1, TEDC2, RFX7, ENSG00000233806,
ENSG00000176882, EVL, SMIM30, CNTNAP2, ZNF34, ENSG00000271119, C18orf54, UGP2, EGF, TAT-AS1, AC012358.1, AC008883.1, IGLV3-19, ENSG00000213946, PDPK1, SLC4A4, HTR1F, ENSG00000230612, ATP6V1G1, ENSG00000272146, MARCHF7, NBAS, MEIG1, GOLT1A, SNORA31B,
ZNF675, CPEB1, WDFY3-AS2, ENSG00000259687, RN7SL761P, MARCHF4, ENSG00000223653, AL020997.2, CCNB2, ENSG00000277324, NDUFA6-DT, RPL21P96, CHCHD5, TAMM41, MIR4674, DALRD3, SYS1, AP000894.4, UPP2, MGAT5B, HDDC2, ENSG00000275294, GRM4, ZNF37BP, CHTF18,
NUBPL, SPINT1, ENSG00000251361, MITD1, ENSG00000224040, ENSG00000279693, KCTD20, ENSG00000226659, AL161640.1, NOLC1, RN7SL451P, ADCY10, VEPH1, FGFRL1, H4C2, AC091769.2, PDZRN3, ENSG00000281938, AL513314.1, RNU6-378P, AL355526.1, PACRG, RPA1, AC246787.2, ENSG00000213785,
NFE2L1, PILRA, RNU6-727P, FAM86GP, C8orf44, SNORD101, CFAP20DC, RNPS1, ARPC2, PIM2, OAZ2, ANKRD13A, ENSG00000250472, TRIM71, COG2, CNP, CCDC22, RPS6KL1, CLEC2D, Z82244.1, IVNS1ABP, ENSG00000266501, GPR162, FBXL16, DARS1,
NUDT7, ZC3H7A, CTSO, MTND4LP1, ANP32A, RIMBP3C, HERC3, RPL5P33, TRMU, FGL1, MAML2, RBBP8, RNU5F-1, BSDC1, SOCS4, AC067960.1, RABGAP1, CFAP73, NBPF11, RNVU1-23, FLJ13224, BGLAP, SPR, FLNB-AS1, ENSG00000243024,
AIP, ADAMTS10, ENSG00000278958, RPS15AP1, PRMT6, ENSG00000205622, HSPA1A, LAP3P1, ENSG00000274605, SWI5, CASC2, TMEM145, ENSG00000258051, CHD7, MGP, DPH7, MC3R, NUP85, TGFBR2, ENSG00000248286, ANKS4B, LOC124907725, AL390719.2, PHF20L1, RNU6-169P,
ENSG00000275515, ENSG00000254010, LOC100131496, WDR13, SIGLEC11, ENSG00000278045, SEC13, ENSG00000204860, SCIN, ENSG00000239985, STING1, ENSG00000267184, GPR137C, RNU4-71P, CLDN5, EIF2AK3, APPBP2, DISP1, ICAM4, RRS1, ENSG00000226329, ENSG00000259251, CENPI, EXOSC3, AC008050.1,
TXNRD1-AS1, FIG4, AC127024.4, ENSG00000204365, ENSG00000233211, ATP6V0CP3, G6PD, AL161938.1, LRRC34, ALKBH3-AS1, AL109741.3, CCL15, RPS25, FRMD4B, AL512347.1, ENSG00000230882, SNORD13, TCOF1, LOC124904890, AC124045.1, ALDH1L2, ENSG00000256632, AC135279.4, LOC124900311, ENSG00000232375,
NRP2, ENSG00000220378, ZNF222, ENSG00000280050, ENSG00000233720, ENSG00000235035, ARHGEF10L, SNORA32, DCPH1, ENSG00000270915, ING2, SESN1, WNT10A, DEFB134, KCNC4-DT, RXRA, AC092813.1, YY1AP1, ARRDC2, FNDC10, FHL3, MIR3678, SLC26A9, AC005332.5, LSM14B,
AC027279.2, ENSG00000234620, RNU6-968P, ENSG00000274430, NEK1, LOC124900204, NINJ1, METTL25B, BZW1, FAABTP, GPATCH4, RBPJ, RPL21P67, COPB2-DT, CD300A, ENSG00000236180, AC021242.3, ENSG00000273571, MIR4292, GZMA, ZBED1, CDR2-DT, AC013724.1, ENSG00000232735, ZNF202,
CELF2-AS2, CCDC80, LINC01271, MIR4512, PCDHGC3, ENSG00000261832, AC008083.3, ENSG00000231770, RERG, AC001226.1, ENSG00000267475, FGD6, TRIM14, AC006960.2, ATP6V0A1, LINC02015, SLC38A2, DAPK3, GOLGA8B, ADAMTS2, TRUB2, PANK4, NUP133, H2BC15, LINC01107,
AP002433.1, LINC02889, SMPDL3A, CEBPA-DT, MFN2, MIS18A-AS1, AOX1, ACSBG1, CRY2, CHST11, CCN1, LIX1L-AS1, ARL5B, AP001178.1, ZNF808, CNOT7, SET, ENSG00000250091, PHF10, METTL25, AC091173.1, MARVELD2, ENSG00000250343, IGBP1, ENSG00000258101,
ENSG00000268729, SNRPE, CRLS1, SUMO1, ENSG00000258503, CCNB1, EFHC2, CLCF1, TAPT1, PCDHGA5, C2CD4C, NAF1, P2RX7, CA11, AKR1C3, AL449266.1, FOXP2, VEGFB, YTHDF2, SNX3, AC009403.2, TFE3, ENSG00000244036, TGS1, RAD52,
MPDZ, ENSG00000232431, RBM11P1, RPL34, FEZ2, ENSG00000279767, ENSG00000253394, AC113331.1, ENSG00000213228, MCRIP1, RN7SL268P, NBPF9, RGS2, CD151, L3MBTL1, PSMG2, ENO1, MTFR1, ENSG00000269139, MIR3181, KIF12, ENSG00000231169, ENSG00000225416, NGLY1, UNC5C,
RNU6-1013P, LOC101929698, ZFAND6, ASXL2, SSU72-AS1, AJ006995.1, AC005909.1, RN7SKP103, AC005562.1, ZNF181, ROBO2, ST8SIA1, APBA2, TENT5C, RAMP2, GAB1, MANSC1, TMEM109, NFE2L2, SNORA74C-1, CHID1, CIDECP1, ERG, MRPL42, OR51B2,
TVP23B, ANP32B, BX005214.1, STK3, LOC101927413, ZNF100, ENSG00000233292, AC092924.1, INTS9, RGS14, TBC1D3P7, ENSG00000252461, HAP1, UNC13D, PSMC2, AL031665.2, CD83, ABCA17P, RPS6P17, ENSG00000280440, ESRRG, FAM174C, COMT, ENSG00000262481, MPPE1,
ENSG00000214347, AC021678.2, ABCA3, ENSG00000267587, CHTF8, ENSG00000225076, CHCHD4, TRBV5-5, GANC, USP19, NSRP1, ENSG00000274242, AL050404.1, AKR7L, GTF2H3, PLXNC1-AS1, ENSG00000274086, AL049780.2, S100B, AL390835.1, PGM5P3-AS1, AC145207.2, LUZP1, CA2, WDR5,
CX3CR1, PROSER2-AS1, ENSG00000279666, FXR1, MALRD1-AS1, JSRP1, ZNF787, LAMA3, SP140L, WDR24, COX7C, PBK, ENSG00000251608, TBC1D8-AS1, LINC01159, ENSG00000270316, IFT25, RNA5SP152, ENSG00000229970, AC009974.1, ENSG00000259160, AC119868.2, DHX34, DPH1, CMKLR2,
AP000487.2, SLK, RMDN2, ENSG00000237522, TCF23, ENSG00000280254, ENSG00000260778, CCNK, MGRN1, ETHE1, FAUP4, ANKRD11, TNFRSF10C, RNU4-46P, RPS4XP18, CA8, AC007448.3, USP22, RRP12, LINC02846, LINC00957, PET100, AP2M1, AC073283.2, ENSG00000212978,
SERINC3, UBE2L5, PRKAR1B, CFAP92, METTL23, TBC1D30, MIR548AW, ZNF57, GALM, PXN, ENSG00000275997, MT-ND2, RNU5A-3P, TOLLIP, KCTD9, RAP1GAP2, PSME2, RNU6-1218P, ATP5F1C, ENSG00000263369, ALOX12, RNA5SP319, ABCF2, RCSD1, ATP5IF1,
SMIM14-DT, PIP4K2A, AC017100.1, ACVR1B, ITGA8, ENSG00000256594, RESF1, POGK, WBP1, ENSG00000232202, ANAPC10, SLC47A1, ATG4A, SPRED2, H2BC14, DHX32, NR2F2, POGLUT2, MIR548P, SLC30A1, SUCNR1, ENSG00000258965, ZNF770, LINC00426, AC103739.1,
ZCCHC9, CIITA, SAP30, ENSG00000224063, SRP14-DT, EI24, RPS16, RBM43, ZSCAN16, GGT1, TBC1D13, METTL6, AC005828.3, FAM43B, MCOLN1, CDKL4, AL513478.2, UQCRC1, PRDM2, FBXW2, ENSG00000247373, STK35, PITPNM1, PAPOLG, HR,
SMG7, ENSG00000255326, AC023790.2, AF279873.3, AC093227.1, MAMDC2, C19orf12, APOBEC3A, SFXN4, ANKRD23, VPS11, CTXN2, ENSG00000279221, RNA5SP434, ZNF446, ENSG00000280298, ENSG00000179362, NPAS1, STAU1, AC027682.6, ENSG00000283224, SIN3A, ENSG00000224467, LMO7-AS1, KRABD2,
DNAH12, ZNRF3-AS1, ZNF736, POLR3C, ENSG00000227097, ENSG00000227224, SNORD67, ARL6IP6, ASPH, SLC26A10P, ENSG00000233547, HSD11B1, AGPS, VGF, SOX5, BRINP3, CYP17A1-AS1, BRIX1P1, ANAPC2, AC068473.5, ZFPM1, DHPS, USP38, PLEKHA5, TRAF3IP2-AS1,
ENSG00000257830, KIAA2013, NTN4, CRB1, ANO6, GATB, MIR638, MIR145, RCC1L, FANCI, ENSG00000237879, ENSG00000267120, LOC100420019, MKNK1, ETS2, URI1, AOAH-IT1, MATN3, NUP88, RNF139-DT, MND1, ZBTB24, LY75-CD302, SNX32, ENSG00000269580,
CDK3, TAB1, GTF2F1, PIP5K1C, MOB3A, ENSG00000278487, MRNIP, AC010320.3, RNU6-1257P, CAMSAP2, SERPINA10, RPL22P3, ENSG00000227038, NBPF12, SETDB2, AL359710.1, FAM120C, UGCG, CLEC4E, ENSG00000259347, ZMYM6, CCRL2, LARP1, FCER2, TSC22D2,
ENSG00000226472, MYADM, GRPEL2, ENSG00000277527, ZNF425, OR2V2, AC022784.6, FAM156A, PIK3C2A, TMEM220-AS1, ATP6V1G3, SMNDC1, ENSG00000228702, DYNLRB1, SLC26A6, CDIPT, CCNL2, ZFPL1, SLC12A6, C22orf39, OR5G5P, ARAP3, ENSG00000242267, H3-3B, ITLN1,
ZNF214, TRPV3, BAK1, LIX1L, BORCS5, AC018616.1, DGAT2-DT, METTL21A, RPSAP54, TMEM169, RNVU1-28, DNAJC19P2, FADS1, AC008991.1, FGF14, SNAP25-AS1, AEBP2, KIAA0408, COA7, OR10P1, CCP110, AC138331.1, ENSG00000279992, RNF225, TAS2R19,
ENSG00000214646, LRG1, ENSG00000268401, CRABP2, COQ2, HSDL1, AC068205.2, TNFSF9, HMGXB3, RPS15A, AC097478.1, ENSG00000280389, LOC124900268, HABP2, CTNS, USP17L18, MIR4490, UBE2D3, CDKAL1, CHIT1, RANBP3, NDFIP1, MRPL47, SDHAF2, FPR2,
TMEM100, LCA5L, ZFTA, ENSG00000248637, RNU6-678P, MCM3AP-AS1, CIRBP-AS1, DUS1L, KLK10, JMJD7, TIMELESS, IGF1, NFX1, ST6GALNAC4P1, ENSG00000250971, SERPINA2, DEAF1, RNF168, AC013403.2, FBXO6, CACNA1D, ENSG00000230630, EYS, C1QL3, BCLAF1,
MIR146B, LRP12, CP, DBP, DRAP1, SUSD1, AQP4, KRT80, CLMB, AC008572.1, ATP5ME, FAM228B, C1QTNF6, HAUS1, SEC24B-AS1, POLR1B, MERTK, PIGO, HECTD1, NMNAT1, PER2, NPHP4, KCNJ3, ENSG00000253582, NAB1,
ENSG00000265428, AP3S2, ENSG00000259320, SLC16A7, AC005180.1, RNU7-79P, SRP9, LINC00858, CARS2, PRMT8, HADHBP1, RNU7-38P, RPL11, REEP3, MSANTD1, SMIM36, GLS2, TRAJ6, ENSG00000250523, PGM1, RHOT1, ENSG00000263020, PLD1, ASB7, UBE2H,
PCDHB15, ENSG00000222460, ZNF571, AC025283.2, GS1-204I12.4, CFAP221, PRPSAP2, C16orf54, TMEM263, TMEM255A, PRKCB, LOC283683, SERTAD3, SEL1L3, ENSG00000265293, KBTBD6-DT, MLLT3, ENSG00000246115, AAR2, ENSG00000249540, ABHD14B, LOC124903931, ZSCAN5A, MEIS1-AS2, CLDN6,
SASH3, ENSG00000281311, A1CF, SEPTIN7P13, USP46, BTBD10, DEDD2, F9, KYAT3, LINC02171, ENSG00000230385, FBXL8, ENSG00000281881, ENSG00000282885, BIN3, NMB, TM2D2, CD28, AC027338.2, MAN1A1, RPL23AP42, MTCO3P2, ENSG00000253879, LOC100130612, AC018653.3,
APOM, ENSG00000260005, HAUS2, ENSG00000223475, AC007314.1, LINC00656, CCDC167, DENND3, CHN1, PRR13, ST7-OT4, TKTL1, VPS13B, FKBP7, DLL1, AC015923.1, ENSG00000231665, KLF3, MTND4P3, MGAT4A, ENSG00000269837, PRPF40B, OR2V1, PGBD2, ENSG00000249840,
ENSG00000122043, ENSG00000256861, ABCC10, PRB3, AASS, ARSD, B3GNT5, PRR29-AS1, C3orf85, OTP, UMOD, UBE2Q1, OR1F12P, ENSG00000224307, LMNTD2, AC099329.1, IVD, SMARCC1, ERVE-5, VN1R57P, AQP3, CAPN12, CC2D2A, ENSG00000216324, GSTM1,
PLEKHG6, FOSL2, STX12, DPT, SLC26A2, PGAM5, CD83P1, MIR212, ENSG00000269519, NUDT5, SGSM3, ENSG00000233672, RNU6-1227P, CPT1C, LINC00863, ENSG00000270775, TCF24, NACC1, AC127496.5, ZNF438, NDUFB8P2, AC068234.3, LRRC32-AS1, AL662791.1, FNDC11,
EPOR, ENSG00000236928, TMF1, AC099487.1, SCAPER, ENSG00000197670, ENSG00000280151, NDRG2, SNORD84, ENSG00000258989, RN7SL849P, EIF4B, USE1, FGF14-IT1, NIN, PIDD1, ZNF461, SLC18B1, RN7SL762P, UBE2Z, C9orf78, NKRF, IL31RA, TM2D3, AC120024.1,
ENSG00000280221, SRSF2, CYB5R3, CPSF6, CETN3, ENSG00000277673, ENSG00000257808, ENSG00000279220, RPL15, LINC01547, ZFP37, PTGES3L-AARSD1, HNRNPAB, ENSG00000263311, SLC17A2, TRBV12-1, PSMD1, ENSG00000259700, LINC01807, ENSG00000257379, ZMYND19, ENSG00000228274, SOD1, AC009093.2, CCDC158,
AIM2, MRPS17, PELI1, ENSG00000227671, ENSG00000258114, LOC124900328, TALDO1, DNMT3A, RABEP2, LMNA, CD99L2, ENSG00000280205, WARS2-AS1, FLI1, ZSWIM6, MT-TP, LHFPL2, EFCAB8, OR13C9, AC008539.1, RNU7-170P, GPX7, GCA, SNRPG, LRRC23,
SNX10, PRXL2B, RNU7-70P, AATF, GLI2, LINC02965, ENSG00000260519, GBX1, UCP3, PTK6, ATXN10, AP001267.2, CFAP418, ENSG00000254240, PCDH7, ENSG00000259844, DCTN6, ENSG00000254286, SGK1, LINC00886, PLEKHS1, ENSG00000279259, EBLN3P, MIR5687, AC005726.5,
TP53BP2, PRKAR2B, ENSG00000280023, AC002310.2, RAB3IP-DT, AC109464.1, LINC01281, RAC1, PRNP, TBILA, BLOC1S2, AC142472.1, AC009365.4, RER1, TDRD7, RFX1, PITHD1, RNU6-939P, GATA3, MIR4430, RPL23AP82, ENSG00000219027, YRDC, GCKR, ENSG00000259080,
ZNF559, ATP6V0E2, ENSG00000227790, MT-TL1, TCFL5, TAF3, RNU7-125P, SH3PXD2B, B4GALT2, ARHGAP12, AL136984.1, AC243829.1, UBR4, TET1, NLGN4Y, HPRT1, AC090774.2, GIMAP6, PCSK1, RNU6-750P, H2AC8, ENSG00000201827, ENSG00000229792, POLR2L, LINC00853,
RNU6-481P, AJ003147.2, LINC02983, SETD4, MRPS22, PSMG4, EPSTI1, AC138230.1, DGKE, CASP4LP, BAZ1A, LOC124906280, LINC02323, FCRL3-AS1, AC025048.1, NONO, RNU6-929P, HSD17B10, RUNDC1, NPTX1, ENSG00000202260, ENSG00000228215, LRPPRC, GOLGA2P11, TOR3A,
ENSG00000228952, RAB4A-AS1, KCTD16, SAFB2, ENSG00000267047, MAML1, TLCD5, FAR1, CNTNAP4, BUB1B, AIDA, TCF19, AC060766.4, RNF126, ENSG00000261606, SLC1A2-AS1, AL365356.4, ENSG00000250921, CKLF-CMTM1, LOC124903387, ENSG00000250348, ENSG00000282278, ENSG00000274760, PIGC, RNU6ATAC19P,
AL390860.1, BZW2, PALM2, MIR549A, AC135507.1, AGO2, WDR4, ENSG00000242951, LOC105372753, EDEM3, MIR4258, SNHG29, SNORD41, ENSG00000249047, ASNS, WIZ, ABHD11, IL6ST-DT, CEP112, AC008035.1, ARFIP1, TMCO2, FAN1, SOCS2-AS1, PRSS57,
MICA, KIAA0513, ENSG00000279539, ENSG00000214106, CCAR2, MIR609, ENSG00000233509, WDR37, GUSBP11, MAN2C1, BRWD1, MIR6864, TARBP2, ELOVL2-AS1, ENSG00000275372, FNTA, SMYD4, CCDC28A, CRACD, RPL10, TMEM41B, FADD, ERO1A, ZNF724, AC246785.3,
ENSG00000256030, VMAC, SDC2, ENSG00000255568, DAB2, KIT, ADNP2, EGR3, MINPP1, LINC02496, AC138028.4, RPS18P4, ENSG00000249287, AC016717.1, XRCC4, SRXN1, RFTN1, BAG2, MYCBP2, ENSG00000233036, AC005486.1, TRAJ56, ZXDC, ENSG00000270632, AC116035.1,
LINC01909, YIPF6, CERS1, PRX, JUND, EMC3, ESCO2, PBDC1, LCDR, LRRC14, RPL34-DT, CUL5, PDP1, SPATS2, NHSL2, HOXD11, ATOX1, CAP1, NOTCH2, DHRS9, ENSG00000241101, ASAP2, BIRC6, HECTD3, VIPR1,
AC069542.2, TMPRSS4, RN7SL32P, ENSG00000275406, TCF7L2, PRRG2, FGF8, MIR4710, ENSG00000176222, RNU12, CEBPZ, MPEG1, AL356740.2, U47924.2, BLACAT1, BNC2, MTPN, MIR3936HG, ENSG00000227241, DRC3, NINJ2, FBXL12, PPAN-P2RY11, MAGI1-IT1, G3BP1,
ENSG00000254929, ZNF524, CTU1, PTPN23, ENSG00000270893, VPS18, ZFYVE21, ENSG00000226864, DPY19L4, SLC25A19, LINC00460, MT1E, ENSG00000260219, ENSG00000253702, ENSG00000270926, HIGD1A, CFDP1, APOL6, ENSG00000258570, ZNF738, GALNTL5, NAP1L4, AC084125.4, DMKN, ARHGAP24,
ACTG1, RAB25, AC051619.7, ZNF70, PIGBOS1, OGN, TAFAZZIN, BMI1P1, RHPN1, ENSG00000276210, AL136531.1, ELF2, RAP2B, ENSG00000234087, DPCD, AC244035.2, ATAD2, TNFRSF21, HISLA, ENSG00000228848, ENSG00000225094, CYCTP, DEUP1, TMTC1, UGT3A2,
TMEM184C, CFL1P1, ENSG00000235102, ENSG00000249881, MOB4, CDK15, ENSG00000273129, SH3BP2, NCEH1, PROP1, ENSG00000272086, CEP55, CRACR2A, UFSP1, LEAP2, NAPG, LOC284798, ATG14, AC007686.3, AC016773.1, SCMH1-DT, ENSG00000218617, AC095032.2, FBXL5, CCDC51,
ITGAE, KLHL35, SPATA45, DDX55, ZDHHC14, SLC41A1, PGBD5, FOLR3P1, S100A16, ENSG00000232230, TPRA1, RNU4-86P, C19orf48P, RNU6-998P, CEP89, LOC101927253, PDZK1IP1, ADAM23, COL1A2, DYNLT2, ADNP, MTURN, DNPH1, KLK1, GSTO1,
NAAA, TRIM59, RAP2A, ENSG00000279498, RN7SL126P, PGD, HDHD5-AS1, NUF2, AC006003.1, LOC105372738, SLC25A38, ENSG00000276179, MLST8, CAPN15, TTC36, AC004471.1, SIGLEC10, AC066612.2, PATL1, CCDC88B, ZNF426-DT, RBM42, RN7SL356P, RNU7-71P, CALHM2,
ENSG00000237668, ENSG00000227141, ENSG00000213612, TTC31, LOC107986277, KYNU, ZNF839, TXNDC16, ZZZ3, WWP1-AS1, ATAD1, ABHD5, RGL3, SIKE1, SPX, RANBP10, GLYATL2, RD3, KRI1, CIMIP6, WDFY2, BARHL1, PPP3CB, AC010980.1, PRKAR2A,
ENSG00000159239, SPINK2, AC084876.1, RMP64, CEP131, MRPL22, NR3C1, SUPV3L1, UNC45A, ENSG00000187695, AC027544.2, ENSG00000215237, TOR2A, RFXANK, LOC124904769, AKR1C4, BARD1, ENSG00000276067, ADGB-DT, DCBLD2, LHX9, ATP1B3, SMG1P5, ETV7, MLX,
UBE2O, GLYCTK, GP6, C17orf100, AC106900.1, STEAP2-AS1, ENSG00000283586, LOC124903074, FPGT-TNNI3K
